GDAP2 (Homo sapiens): relations recorded in curated interaction databases

GDAP2 interacts with AHSA1 (BioGRID) [PMID 35271311]; BLTP3A (IntAct/BioGRID) [PMID 27173435]; CBY1 (IntAct/BioGRID) [PMID 27173435]; CEP76 (IntAct/BioGRID) [PMID 25416956]; CFTR (IntAct) [PMID 35156780]; FBXW11 (BioGRID) [PMID 25515538]; HNF4A (BIND) [PMID 14988562]; KIF20A (BioGRID) [PMID 31586073]; POLE3 (BioGRID) [PMID 33961781]; PRKN (BioGRID) [PMID 35509820]; RAB7A (BioGRID) [PMID 35271311]; REP15 (BioGRID) [PMID 33961781]; TRIM25 (BioGRID) [PMID 29117863]; VIRMA (BioGRID) [PMID 29507755]; VPS29 (BioGRID) [PMID 35271311]; VPS35 (IntAct/BioGRID) [PMID 24980502, 33961781, 35271311]; ZBED1 (IntAct/BioGRID) [PMID 28514442, 33961781].